# Decreased phosphoribosylpyrophosphate synthetase level

Organism: Homo sapiens
Source: Human Phenotype Ontology gene annotations

Abnormally reduced level of the enzyme phosphoribosyl pyrophosphatesynthetase, which catalyzes the synthesis of PP-ribose-P from ATP and ribose-5-phosphate.

Genes with this phenotype in their diseases (1):
- PRPS1 (phosphoribosyl pyrophosphate synthetase 1): Charcot-Marie-Tooth disease X-linked recessive 5 (OMIM:311070, 3/3)

Identifier: HP:0032460
Parent terms: is a Abnormal phosphoribosylpyrophosphate synthetase level
